# UDP-N-acetylmuramate dehydrogenase activity

Organism: Escherichia coli K-12
Source: Gene Ontology annotations
Aspect: molecular function
Evidence codes: IBA biological aspect of ancestor; IDA direct assay; IEA electronic annotation

Catalysis of the reaction: UDP-N-acetyl-alpha-D-muramate + NADP+ = UDP-N-acetyl-3-O-(1-carboxyvinyl)-alpha-D-glucosamine + NADPH + H+.

Genes annotated directly (1):
- murB (UDP-N-acetylenolpyruvoylglucosamine reductase): enables, IDA PMID:7727397; IDA PMID:8448160; IEA; IBA

Identifier: GO:0008762
Parent terms: is a oxidoreductase activity, acting on the CH-CH group of donors, NAD or NADP as acceptor
